Corneal endothelial cell, Eye
Homo sapiens, CellMarker 2.0

Cell Ontology: CL:0000132
Papers: Identification of cell surface markers glypican-4 and CD200 that differentiate human corneal endothelium from stromal fibroblasts. Investigative ophthalmology & visual science 2013 (PMID 23744997)
Tissue: Eye
Condition: normal

Marker genes (2):
- CD200 (CD200 molecule): experiment (PMID 23744997)
- GPC4 (glypican 4): experiment (PMID 23744997)
